determination of affect (GO:0050894)
Mus musculus, miEAA, GO Annotations indirect mature

microRNAs (1):
- mmu-miR-19b-3p
